# Sepsis

Organism: Homo sapiens
Source: Harmonizome dataset HuGE Navigator Gene-Phenotype Associations
Set type: phenotype
Association: gene-phenotype associations by automated GWAS curation
Measurement: genetic association by text-mining

Systemic inflammatory response to infection. (Human Phenotype Ontology, HP_0100806)

Genes (122):
ACE, APOA1, APOE, AQP5, BAG6, BLVRA, BLVRB, BPI, C5, CALCA, CARD11, CASP12, CCHCR1, CD14, CHI3L1, CHIT1, CHRNA7, CRP, CTSG, CXCL2, CXCL8, DEFA1, DEFA3, DEFB1, DIO2,
F13A1, F2, F5, F7, FCGR2A, FCGR3A, FCGR3B, FCN2, FGB, GSTM1, HLA-DRB1, HLA-DRB3, HLA-DRB4, HLA-DRB5, HMGB1, HMOX1, HSPA1B, IFNG, IL10, IL10RA, IL12B, IL13, IL17A, IL18, IL1A,
IL1B, IL1R1, IL1RN, IL2, IL4, IL4R, IL6, IL6R, IRAK1, IRAK3, IRAK4, LBP, LST1, LTA, LY96, MARCO, MASP1, MASP2, MBL2, MDM2, MEFV, MIF, MIR146A, MMP1, MMP13,
MMP16, MMP3, MMP8, MMP9, MPO, MTHFR, MYD88, MYLK, NAMPT, NFKB1, NFKBIL1, NOD2, NOS2, NOS3, NOTCH4, NR3C1, P2RX7, PDCD1, PLA2G2A, PROC, PROCR, S1PR3, SELE, SELL, SELP,
SERPINE1, SFTPB, SFTPD, SOD2, TGFB1, TIRAP, TLR1, TLR2, TLR4, TLR5, TLR6, TLR9, TNF, TNFRSF1A, TNFRSF1B, TOLLIP, TRAF1, TRAF6, TREM1, UCP2, UGT1A1, VEGFA
